Organism: Rattus norvegicus
Source: Rat Genome Database Pathway Ontology annotations
Evidence codes: ISO sequence orthology

Genes annotated directly: ISO from SMPDB (28):
- Cyp2u1 (cytochrome P450, family 2, subfamily u, polypeptide 1)
- Ggt1 (gamma-glutamyltransferase 1)
- Alox15b (arachidonate 15-lipoxygenase, type B)
- Cyp2j4 (cytochrome P450, family 2, subfamily j, polypeptide 4)
- Ptges (prostaglandin E synthase)
- Gpx1 (glutathione peroxidase 1)
- Ptgs2 (prostaglandin-endoperoxide synthase 2)
- Ptgds (prostaglandin D2 synthase)
- Ptgis (prostaglandin I2 synthase)
- Alox5 (arachidonate 5-lipoxygenase)
- Alox15 (arachidonate 15-lipoxygenase)
- Ltc4s (leukotriene C4 synthase)
- Cyp4f6 (cytochrome P450, family 4, subfamily f, polypeptide 6)
- Ephx2 (epoxide hydrolase 2)
- Ptgs1 (prostaglandin-endoperoxide synthase 1)
- Prxl2b (peroxiredoxin like 2B)
- Alox12 (arachidonate 12-lipoxygenase, 12S type)
- Cyp2c79 (cytochrome P450, family 2, subfamily c, polypeptide 79)
- Cyp2e1 (cytochrome P450, family 2, subfamily e, polypeptide 1)
- Cyp4f18 (cytochrome P450, family 4, subfamily f, polypeptide 18)
- Cyp2b3 (cytochrome P450, family 2, subfamily b, polypeptide 3)
- Akr1c3 (aldo-keto reductase family 1, member C3)
- Pla2g4b (phospholipase A2 group IVB)
- Lta4h (leukotriene A4 hydrolase)
- Tbxas1 (thromboxane A synthase 1)
- Alox12b (arachidonate 12-lipoxygenase, 12R type)
- Pla2g2a (phospholipase A2 group IIA)
- Cbr1 (carbonyl reductase 1)

Pathway: indometacin pharmacodynamics pathway
The pathway of indometacin-target interaction and of the biochemical or physiological responses to drug. Indometcin is an inhibitor of cyclooxygenase enzymes used in the treatment of pain and inflammation and to reduce fever. Genetic variations can cause differences in the response of the organism to the drug.
Identifier: PW:0002305
Parent terms: is a indometacin drug pathway
